Organism: Homo sapiens
Source: miEAA, GO Annotations indirect mature

microRNAs (18):
- hsa-miR-4671-3p
- hsa-miR-100-5p
- hsa-miR-4473
- hsa-miR-6844
- hsa-miR-515-3p
- hsa-miR-519e-3p
- hsa-miR-200c-3p
- hsa-miR-4789-3p
- hsa-miR-5189-3p
- hsa-miR-371a-3p
- hsa-miR-371b-3p
- hsa-miR-8485
- hsa-miR-582-5p
- hsa-miR-199a-3p
- hsa-miR-33b-3p
- hsa-miR-155-5p
- hsa-miR-935
- hsa-miR-200b-3p

microRNA set: vascular endothelial growth factor receptor-1 signaling pathway (GO:0036323)
